# vesicle cytoskeletal trafficking

Organism: Macaca mulatta
Source: Gene Ontology annotations
Aspect: biological process
Evidence codes: IBA biological aspect of ancestor

The directed movement of a vesicle along a cytoskeletal fiber such as a microtubule or and actin filament, mediated by motor proteins.

Genes annotated directly (3):
- LOC114675039 (40-kDa huntingtin-associated protein-like): involved in, IBA
- F7A2P7: involved in, IBA
- CCDC186 (coiled-coil domain containing 186): involved in, IBA

Further genes annotated to more specific terms (35):
- VAMP7 (vesicle associated membrane protein 7)
- KIFC2 (kinesin family member C2)
- HTT (huntingtin)
- CLN3 (CLN3 lysosomal/endosomal transmembrane protein, battenin)
- NDE1 (nudE neurodevelopment protein 1)
- TRIM46 (tripartite motif containing 46)
- BLOC1S6 (biogenesis of lysosomal organelles complex 1 subunit 6)
- MYO5A (myosin VA)
- AP3D1 (adaptor related protein complex 3 subunit delta 1)
- AP3B1 (adaptor related protein complex 3 subunit beta 1)
- ACTN4 (actinin alpha 4)
- BICDL2 (BICD family like cargo adaptor 2)
- DTNBP1 (dystrobrevin binding protein 1)
- AP3M1 (adaptor related protein complex 3 subunit mu 1)
- KIF16B (kinesin family member 16B)
- FNBP1L (formin binding protein 1 like)
- KIF5C (kinesin family member 5C)
- KIF5B (kinesin family member 5B)
- AP3S1 (adaptor related protein complex 3 subunit sigma 1)
- NDEL1 (nudE neurodevelopment protein 1 like 1)
- TRAK1 (trafficking kinesin protein 1)
- PPFIA2 (PTPRF interacting protein alpha 2)
- KIF5A (kinesin family member 5A)
- AP3B2 (adaptor related protein complex 3 subunit beta 2)
- KIF1B (kinesin family member 1B)
- F6UKE7
- TRAK2 (trafficking kinesin protein 2)
- AP3M2 (adaptor related protein complex 3 subunit mu 2)
- BLOC1S3 (biogenesis of lysosomal organelles complex 1 subunit 3)
- DYNC1I1 (dynein cytoplasmic 1 intermediate chain 1)
- RAB1A (RAB1A, member RAS oncogene family)
- SNAPIN (SNAP associated protein)
- KIF1C (kinesin family member 1C)
- FYCO1 (FYVE and coiled-coil domain autophagy adaptor 1)
- KIF1A (kinesin family member 1A)

Identifier: GO:0099518
Synonyms: cytoskeletal fiber-based vesicle localization; vesicle cytoskeletal transport
Parent terms: is a cytoskeleton-dependent intracellular transport; is a establishment of vesicle localization
Child terms with annotated genes: vesicle transport along actin filament (3); vesicle transport along microtubule (31); synaptic vesicle cytoskeletal transport (11); dense core granule cytoskeletal transport (4)
